3'-5' dna exonucleases (3-5-XDNASE)
Drosophila melanogaster, FlyBase gene groups

Identifier: FBgg0001467
Parent terms: subgroup of Dna exonucleases (XDNASE)

Members (13):
- CG3165 (uncharacterized protein)
- CG3358 (uncharacterized protein)
- Gen (XPG-like endonuclease)
- hdm (hold'em)
- mre11 (meiotic recombination 11)
- PolA1 (DNA polymerase alpha subunit 1)
- PolD1 (DNA polymerase delta subunit 1)
- PolE1 (DNA polymerase epsilon subunit 1)
- PolG1 (DNA polymerase gamma subunit 1)
- Rad9 (Rad9)
- Rrp1 (Recombination repair protein 1)
- Snp (Snipper)
- WRNexo (WRN exonuclease)
